Compound: N,N'-DIPHENYL-GUANIDINE
Species: Homo sapiens
Database: DGIdb

Targets (4):
- AHR (aryl hydrocarbon receptor): DTC
- AR (androgen receptor): DTC
- NFE2L2 (NFE2 like bZIP transcription factor 2): DTC
- SMAD3 (SMAD family member 3): DTC
